# U-2904

Organism: Homo sapiens
Source: Enrichr library DepMap CRISPR GeneDependency CellLines 2023
Set type: genes whose CRISPR knockout reduces the fitness of a cancer cell line
Resource: https://depmap.org/

Genes (571):
STT3B, ATXN7L3B, GPR18, DAZL, MKRN1, RBM15, CLK2, SIRT7, C9orf78, AZIN1, TADA2A, H3-3B, ZFX, IDH3A, ATRX, PIM2, SLC38A2, TEDC2, CREG1, ADSS2, ADAM22, LSM14A, ADRM1, CIT, HNRNPA1,
TMEM185A, RNF168, MRPS28, PSEN1, ZNF658, RBM10, H4C3, PRDX2, NDUFAF4, KLHL11, UQCRB, CYFIP1, XRCC1, HDIP1, TMPO, ELOF1, MED19, GLRX5, CD55, POLR1D, MBNL1, MGAT5, PPCS, SLC19A2, YPEL3,
SELENON, WDR83OS, BRD1, IL18, PDCD2L, WASHC2C, LIG1, SLC20A1, SELENOK, E2F1, BCL2L13, PYURF, LIX1, EEFSEC, RNF11, KPNA2, MSL1, SETX, CSH2, NDUFS2, TTC9C, AP1G2, ARHGAP45, CARM1, RAB6A,
FAR1, PRDX3, PSME2, RHBDF1, IST1, ME1, UXS1, USE1, UQCRQ, MBTPS2, BTAF1, H2AC25, GUCA2A, CCDC137, SLC39A10, MRPS26, PEX7, PRKAR2A, TIMM10B, PHF20, ANP32E, C18ORF21, CS, PPM1D, E2F3,
TMEM242, MRPL18, MALL, STK11, GGNBP2, KNTC1, SLC25A1, NOAZFP, GALE, KIF14, MBTD1, PTBP1, MBLAC1, DNAJB11, PDCD6IP, TADA1, DYRK1A, HNRNPA1L2, TAF13, DNM3, COASY, SMIM7, CNTN1, RUNX2, SFR1,
JUN, PRRC2C, STARD7, DUXA, METTL23, LRP8, KCTD5, PKLR, CIRSR, CCDC184, NXT1, UCHL5, NOL3, SUZ12, PSPC1, DOCK6, DROSHA, ZNF687, HNRNPUL2, MMGT1, ISM2, PRKRIP1, ZNF367, CA5A, NPEPPS,
CENPF, VTI1B, KIAA0586, PPL, GLS2, ATXN7L3, CACNB3, TMED5, ZFC3H1, MEMO1, SLC2A1, ZNF329, NFRKB, MEIOC, MZT2A, DEPDC1, TXNRD1, SLC27A2, ANXA8L1, FDX1, OR4C46, PEX1, NISCH, SYDE2, MARCHF9,
UBE2S, RELA, H4C5, ATP6V0A2, EBF1, OR5M11, TGFBR3L, CIAO2A, PRAMEF18, TMX1, SINHCAF, RHOF, PPIH, EPM2AIP1, ZBED11, PIAS1, USP18, TMEM167A, PDCL, POLE3, CHST8, RFK, RANBP1, TSR3, PIK3CD,
PDS5A, TDG, PARN, TIMMDC1, FBXO47, EHD1, COX14, CEBPB, SYNGR2, BRD7, CLDN19, COX10, NFKBIE, MPP2, TEKT2, HOXD10, SEMA3F, EIF3L, ATIC, RMND5A, RILP, ERCC6L2, CSNK2A1, RAB23, ARID5B,
APOH, EP300, COG6, NAMPT, MYB, SLC39A9, ICMT, TRIM45, CITED2, ERCC4, RDH10, SP1, CHTF18, FAM50A, TSLIG3C, STAMBP, ATP23, METTL2A, WSB1, VMA21, DBNDD1, ELF2, UBE2H, AKTIP, EMC4,
TOR1AIP2, IPPK, MGAT1, AFF3, FAF2, PTDSS1, SPICE1, RAB21, MANF, SDHB, COQ2, POFUT4, NFATC2IP, TUBE1, RHOH, NDUFV1, MT1G, TNRC6A, FAM9A, PDSS1, TRIM9, MGAT2, FARS2, NDUFAF7, REV3L,
ATP5MC2, SLC25A26, C17orf58, ALG12, PARL, MAST1, KAT7, ADAMTS4, EIF5B, ATP6V0E1, DFFB, COX6C, CKS2, SCO1, DPH6, SLC5A3, BLOC1S3, SMG8, NDUFB11, ATP5MK, SNAP29, MT1HL1, XRCC2, WAS, KRTAP9-6,
PFAS, IRF2BP1, ZNF579, RAPH1, CRYGD, POLE4, ZNG1A, MRPS30, APC, LAMTOR1, NMNAT1, TMEM9B, SLC25A28, RARS2, COX11, HOMER3, SLC3A2, SCAF11, CITED4, SIX1, RAB3A, IMPDH2, COMMD6, GOLGA6D, SYK,
SH3GL1, UBE2V1, UQCC3, NPC1L1, CNOT7, SZRD1, ZNF174, FAM91A1, OR2L5, ICAM4, PRR7, KIAA1143, UBE4B, BLTP3A, FAIM, ARHGAP27, PAXIP1, GOLGA8N, NPM3, INTS10, TRIM61, PTTG1, SUCLA2, BBLN, ZMYND8,
TEPSIN, PDCD6, CBFB, LST1, FAM185A, FBLIM1, ZNF217, IRF2, LIMD2, ENDOG, FAM8A1, KMT2B, THRAP3, MRPS18B, SPIC, ARL6IP6, TSC22D2, THRSP, TGFBR1, MT1X, SEPHS2, IRF2BP2, SSX5, OR4K1, SH3BP5L,
SMARCA4, LMF2, KLHL6, OR2T2, TMX2, ACD, LUC7L2, SDHAF1, XCL2, BRCA2, UBR5, MACROH2A1, ZNF143, GFM1, COX4I1, HAT1, STK17B, FPGS, MATN1, NDUFA3, MDM2, MIMS1, KMT5B, HBS1L, CPOX,
ISCA1, PNPLA7, RANBP9, POU2F1, CATSPER1, GATC, OR4N2, SHARPIN, XRCC4, POU2AF1, CTRB2, ABHD11, RPP25L, DHODH, UBA6, COIL, CCNF, METTL15, TUBD1, EPOP, HMGCL, LAMTOR4, POLQ, COX5B, CUL2,
EDF1, SETD2, H2BC18, CD79B, NUDT16L1, ZEB2, GOLGA6B, TLCD1, B4GALT3, UQCR10, CACYBP, MED15, PAX5, H2BC17, NDUFB4, CLCC1, FH, RPS6KA3, TSPYL1, MSI2, CEP43, AHCYL1, COA5, KPNA4, CRACR2B,
OR2C3, ATXN7, PRDX6, CAST, FGD6, ZNF608, ANKRD22, DUSP8, ABRAXAS1, ARHGEF5, PCED1B, TAFAZZIN, TPK1, NDUFB6, SLC22A13, TRIM46, BRMS1, WDR20, UBE2J2, WASHC3, VEZF1, UBE2Q1, HYI, RAB11A, SLC46A3,
ZNF486, PPA2, PCYT2, CAPRIN1, CIMIP2A, LYN, MRPS31, H1-2, HSPA6, GCSH, UMPS, TAF6L, UBALD2, GLRX3, SGCE, FASTKD5, DPM2, FOXN3, KDM6A, CMIP, H3C7, CORO6, TMEM161B, DNAJB6, FBXO11,
NOA1, HEATR6, CEPT1, TCERG1, FAM76B, MRPL9, PIK3CA, MKLN1, ATP5MC1, SLC25A38, MAIP1, TWF2, NCK1, KDM5C, RHOBTB3, ELOA, C9, QPCT, SDF2L1, FAM229A, RPUSD4, NDUFA7, H4C7, SVBP, WDR44,
PDCD5, RPL41, RBM12, LPGAT1, UNC13D, CD19, PRPF39, CHM, GART, PRRT2, HLA-C, CEP170, CCL4, KDM8, SETDB1, TMEM102, MRE11, RNF207, GNG5, LIAS, CIC, H2AC8, PIK3R1, TBC1D10C, UGP2,
NUP35, LLPH, ATP1B3, JPT1, RHOA, FKBP1A, TAF4, OR2T27, WARS2, COX15, GCN1, CYC1, CHCHD10, ZNF491, NSMCE2, LRP1B, MT2A, OR6C6, CLINT1, SLF2, ZC3H13
